Organism: Mus musculus
Source: miEAA, GO Annotations indirect mature

microRNAs (15):
mmu-let-7e-5p mmu-miR-15a-5p mmu-miR-182-5p mmu-miR-1b-5p mmu-miR-203-3p mmu-miR-27a-3p mmu-miR-3097-5p mmu-miR-34a-5p mmu-miR-425-5p mmu-miR-466b-3p mmu-miR-466c-3p mmu-miR-466f-3p mmu-miR-466m-3p mmu-miR-466o-3p mmu-miR-466p-3p

microRNA set: interferon-beta production (GO:0032608)
